Transcription factor: ZSCAN31 (zinc finger and SCAN domain containing 31)
Species: Homo sapiens
Database: ChEA3 tissue library, liver
Content: genes co-expressed with the factor in samples of this tissue

Co-expressed genes (300):
RP11-356M17.1, RP11-134C1.1, GORAB, RPL30P6, PRELID1P2, PRAMEF15, HSFY5P, PRAMEF4, PRAMEF5, CDY6P, TINAG, PRAMEF11, VN1R13P, TGM3, PRAMEF6, RP5-874C20.7, MAPK8IP2, KRTAP13-6P, CAP2, SPATA31A5, MAPK11, DACH2, TMEM150B, CPLX1, RP11-298A10.1,
MESP2, NHLRC1, MAPK12, CASP16P, BCAN, MAGEC1, VWA7, RP11-131M6.3, VAT1L, KIFC2, COL5A3, DCPS, LEO1, PPFIA3, PRAMEF25, KCNJ11, CDH15, RBMY2FP, PGAM2, OPLAH, MAGEC2, DAZ3, MRPL24, FAM50B, ULK3,
CTD-2353N24.1, GLI4, PRAMEF10, ACSM1, SCLY, SLC22A31, FBXO27, TMPRSS9, EFL1P2, TCAF2, DSCR4, HMGB3P18, RP11-739N20.3, BNIP3P5, ZNF252P, TMEM145, ABCG1, SLC25A45, TGIF2LX, RPS6KL1, RBM24, TMIE, MOSPD3, SCGN, AKR1B10,
OR7E41P, FAM8A6P, KLF17P1, IGSF8, PSMD4, LTAP1, CUTA, POLR2K, FGGY, ZBTB7B, GRINA, GLMP, SLC33A2, RFX5, DCAF4L2, KRTCAP2, PLA2G4C, DEFB132, C2orf69P1, PPP1R16A, CYP17A1, MROH6, NAXE, PAGE5, CDIN1,
SHARPIN, ZNF696, PUF60, VPS52, MESP1, RP11-222O23.1, ZFP41, MPZ, GCNT1P4, KCNAB2, CREB3L4, SEZ6L2, TMCO1, UTP23, PPP4R3C, INHBB, GBA1, DPM3, THEM6, AC004461.4, CLDN15, FLAD1, AARS2, COX7B2, RNF207,
PNMA6A, NELFE, RP11-440L16.1, TOP1MT, TRAJ43, PPP1R11, CLN6, RINL, TRAV8-7, SACK1H, TTC39C, STRA13, NFKBIL1, ZNF7, NUP42, CSNK2B, SCAMP3, UBIAD1, UBL7, GOLGA2P11, PXMP4, EFCAB12, GPATCH4, RP11-402P6.15, DNPH1,
PRR3, PMF1, SSX2B, SLFNL1, APOE, IDUA, SPATC1, PIGM, MBOAT1, HACD3, AC009237.8, GPAA1, IZUMO1, GPR158, RP13-279N23.2, TRPC5OS, RPL30, AC063976.2, VPS72, NSMCE2, TMUB1, HS1BP3, SSX9P, SF3B4, SPCS1,
ARHGEF11, NAGA, AC018696.1, POM121L6P, EXOSC4, RBMY1E, RP4-800G7.2, IGHVII-44-2, RPL23AP42, RBMY2CP, RBMY2DP, PRAMEF33, WDR13, AL354822.1, CXorf51B, TRAJ42, SNRPC, EPHX1, PRDM9, TRIM26, TM7SF2, ZHX1, RP11-181D18.4, FAM222A, RBMY1A3P,
PIGT, HSPB1, CDK5, RPL7AP26, DSCR8, HGH1, RP11-46B11.2, BTG3P1, FKBP4P8, SP3P, ASNSP1, NRBP2, RP11-326A13.3, MEA1, OFD1P7Y, RBMY1A1, SSX2, MARK4, VPS28, SDHC, CRISP2, AC019129.1, STRCP1, MTND6P24, CBR1,
RP11-769N21.2, ATP2B2, RP11-797H7.1, NIT1, TIMM10, RP11-618I10.2, CH507-152C13.3, CLEC2L, SPATA31A6, ASLP1, ZNF687, ERICH5, AC097721.1, PYCR3, RPL38, PRAP1, ENSA, MYH14, THEM4, BSN, ABHD17AP5, PANX2, ABCB8, CBLL1, ZNF771,
PES1P1, MTCO1P39, VPS45, HOMER2, FBXW12, TPPP, PLVAP, ALG12, FURIN, RAMP1, CH17-60O17.11, IGHVII-44-2D, RP11-390F10.3, RP3-340B19.5, TRAJ19, RBMY1F, PYGO2, DBNDD1, FAABTP, BOP1, FAM8A2P, RP11-603B24.6, TLCD1, ADCK5, TOMM6,
FOXRED2, PM20D2, SLC4A1APP1, SETDB1, CCT3, ACTL6B, CDKAL1, CHADL, MAFIP, RP11-299H22.3, MED14P1, RBMY1B, TIGD5, RTN4RL2, RBMY2BP, DIS3L, NBPF22P, GUSBP4, SLC39A1, MRM1, GHDC, PGGHG, USP9YP20, COMMD4, CTD-2134P3.2
